Organism: Candidozyma auris
Source: Gene Ontology annotations
Aspect: biological process
Evidence codes: IEA electronic annotation

Genes annotated directly: acts upstream of or within, IEA (4):
CJI97_004923, B9J08_004529, B9J08_000946, B9J08_000889

GO term: protein import into nucleus
The directed movement of a protein from the cytoplasm to the nucleus.
Identifier: GO:0006606
Synonyms: establishment of protein localization to nucleus; protein import into cell nucleus; protein nucleus import; protein transport from cytoplasm to nucleus
Parent terms: is a intracellular protein transport; is a protein localization to nucleus; is a import into nucleus; is a establishment of protein localization to organelle
